GO term: vesicle-mediated intercellular transport
Species: Mus musculus
Database: Gene Ontology annotations
Description: A cellular transport process in which transported substances are moved in extracellular vesicles between cells; transported substances are enclosed in the vesicle lumen or located in the extracellular vesicle membrane.
Identifier: GO:0110077
Parent terms: is a intercellular transport; is a vesicle-mediated transport
Aspect: biological process
Evidence codes: IDA direct assay; IEA electronic annotation; ISO sequence orthology; ISS sequence or structural similarity

Genes annotated directly (3):
- Arc (activity regulated cytoskeletal-associated protein): involved in, ISS; ISO
- Ephb2 (Eph receptor B2): involved in, ISO; IEA
- Peg10 (paternally expressed 10): involved in, IDA PMID:34413232
